congenital myasthenic syndrome 2C
Homo sapiens, Rat Genome Database disease ontology annotations

A congenital myasthenic syndrome characterized by autosomal recessive inheritance of postsynaptic neuromuscular junction defects, early-onset muscle weakness, and low amplitude of the miniature endplate potential and current that has material basis in compound heterozygous mutation in the CHRNB1 gene on chromosome 17p13.

Identifier: DOID:0110680
Synonyms: CMS2C; congenital myasthenic syndrome 2C associated with acetylcholine receptor deficiency
Parent terms: is a autosomal recessive disease; is a congenital myasthenic syndrome; is a Congenital Myasthenic Syndrome, with Facial Dysmorphism, associated with Acetylcholine Receptor Deficiency
Evidence codes: IAGP association of genotype and phenotype

Genes annotated directly (1):
- CHRNB1 (cholinergic receptor nicotinic beta 1 subunit): IAGP from ClinVar; IAGP from OMIM; IAGP from ClinVar PMID:10562302; 3 more
